Organism: Homo sapiens
Source: Harmonizome dataset Reactome Pathways 2024
Set type: pathway
Association: protein-pathway associations from curated pathways
Measurement: association by literature curation

Genes (13):
AGO1, REST, KCNIP3, AGO3, NPAS4, TNRC6A, AGO4, AGO2, TNRC6C, SRF, NR3C1, MOV10, TNRC6B

Gene list: Regulation of NPAS4 gene expression
Link: https://reactome.org/PathwayBrowser/#/R-HSA-9768759
